GO term: establishment of protein localization to juxtaparanode region of axon
Species: Rattus norvegicus
Database: Gene Ontology annotations
Description: The directed movement of a protein to the juxtaparanode region of an axon.
Identifier: GO:0071206
Synonyms: establishment of protein localisation to juxtaparanode region of axon
Parent terms: is a establishment of protein localization
Aspect: biological process
Evidence codes: ISO sequence orthology

Genes annotated directly (1):
- Cntn2 (contactin 2): involved in, ISO
